Set: vascular endothelial growth factor receptor signaling pathway
Species: Danio rerio
Database: FishEnrichr library Phenotype GeneRIF Predicted zscore
Set type: genes predicted for the term from their co-expression with genes already linked to it

Genes (87):
aqp8a.1, cldn5a, fosl2, hey2, esama, hspa12b, etsrp, heg1, ephb4b, cdh5, rhoua, itga5, gata5, acvrl1, sele, zeb1b, frem1b, trpv4, hes1, cdkn1ca, egfl7, add3a, timp2a, efnb2b, sox7,
rpl36, angptl2b, tcf21, crip2, msna, jam3b, klf6a, socs3a, dusp6, gata6, cnn2, creb3l2, spry4, cxcl18b, igf2b, kdr, lamb1a, lyve1b, nrarpa, ifitm1, rock2a, lfng, gas6, vclb, stab2,
dlc, piezo1, flt4, kdm6ba, dpt, cldne, tmem88a, ccdc80, ccl25b, yap1, krt8, amotl2a, notch1b, tgfb3, kdrl, cav1, ackr3b, wls, jdp2b, mmp2, hoxc9a, mvp, urp1, tie1, ednraa,
sox18, dll4, myo1cb, smad1, klf17, plod1a, pard6gb, sdc4, foxc1a, aqp1a.1, foxc1b, ehd1b
